DPF3 (double PHD fingers 3)
Homo sapiens, ChEA3 tissue library, lung

Content: genes co-expressed with the factor in samples of this tissue

Co-expressed genes (300):
KLLN, MTHFD2P1, HMGN1P14, DPP6, EMX2, SCUBE1, EFR3B, LRRC37A, SLC4A1, SLC30A7, FGF18, RP5-994D16.11, ZNF578, SULT1A1, BCDIN3D, GPR35, GPLD1, CELF4, PTGIR, FBXL17, CPEB1, GPATCH2, RP11-113I24.1, DCUN1D3, SDC3,
TTC39C, RP11-43P5.1, GRM3, ENPP1, KCNJ3, SLC25A48, ZNF333, GPR85, FGF8, DAW1, ZNF66, KXD1, BAG4, FAM110B, USF1, RP11-93O17.2, ZNF268, MYOG, DR1, TRIM72, ZSWIM1, CYCSP35, PPM1N, SERAC1, SUZ12P1,
MDGA2, PCNX2, RP11-503N18.5, RP11-354K4.1, PDGFA, RSRC1, PGBD4, AC091493.1, SENP2, SLC26A4, ABC7-42418200C9.1, SYT14, FAM76A, TOX4, CDKL1, RPS3AP46, PPARA, CCNC, PCDHB1, LRRC4C, ACVR2A, AC073055.2, PPIL6, CNR2, KIAA1210,
AC083899.1, CELF5, LLNLF-187D8.1, AMER3, FAM234B, TNFRSF13C, BROX, RP11-334E6.2, TIMM50, ARID3A, FMR1, ANKS1B, CNKSR2, TIAL1, RNF150, PAX5, FADS3, U2AF1L4, BPNT1, CACNG2, ERCC4, RHD, ADNP, LYPD4, DSTNP1,
MON1B, NKX3-1, RPS2P45, GCM1, ZNF414, SYCP3, CAMK2B, RP11-473P24.2, NMD3, RPGRIP1, ZNF652, SLC2A4, SLC60A2P1, HAUS5, SRGAP2B, ALG14, ZNF284, RNASEH2B, BAP1, MEMO1, HINT3, PRCP, PCDHGB6, KLHL30, NIFKP4,
MIGA1, WNT3, CTD-2062F14.2, RP11-451G4.2, CHST5, KBTBD7, OPRK1, ELAVL3, SFI1, TWIST1, ZNF280B, PAK3, TRIM41, GABBR2, RAD52, CCNDBP1, AL513523.1, AL513523.2, ACVR2B, ZNF100, AFMID, RND2, CTD-2369P2.10, MARVELD3, PDE11A,
ZNF546, CDH4, NTNG1, MIA2, PIGX, HTATSF1P1, UBTFL9, SLC17A8, ZNF320, NR6A1, FGF12, ZNF570, AC000367.1, TRIM59, PCDHGA10, RAB30, ANKRD13D, FOXB1, CTSLP2, CACNA1A, USP27X, SSH1, OSBPL6, THRB, LGI1,
ICA1L, GRIN2A, AHDC1, RBM22P2, MIR1915HG, ANKS4B, TRIM45, SIX3, GCNT4, METTL16, TCEANC, TRPM4, SPATA17, FBXO48, ZNF286B, RP11-324H7.1, ASAP1, PLD5, ZNF70, WIPF3, SPMIP5, IBA57, RALYL, MSX1, ADH6,
ZNHIT1, RAB2B, SLITRK1, MYH7B, MOGAT3, DCLRE1C, SPATA4, DNASE1, NEUROD1, RP11-123C21.2, RP1-34L19.1, H2BC26, SHROOM1, COMMD4, ZNF778, NOG, CADPS, GDPGP1, AP1M1, KIF3B, NPAS3, SYT12, METTL9, VAMP2, BTBD9,
UBTFL11, RP11-628J14.1, CT55, NLGN3, PCDH9, EBF1, FKBP9P1, PRLHR, PRKN, COA6, RP4-569D19.5, ZNF483, MS4A10, C10orf67, CSF2RA, RSKR, ELOVL6, NOX4, RAD51C, DAAM1, NEK8, MIMS1, SEC63P2, HS3ST3B1, CACNA1E,
MAPKBP1, BCL10, SHOX, KANK1, PCSK6, ZNF285, NOVA1, KB-1980E6.2, RPLP0P2, SKIDA1, AC074141.3, RBFOX3, TIPE1, CRPPA, ZDHHC2, RRN3P3, FAM184B, PLAG1, ARIH1, ZNF527, GPR83, OR8B5P, LILRA5, GRIA4, RP11-350G24.2,
RP11-820K3.2, FOXP2, INTS6, OR5H1, KCNMB1, AC002429.5, SLC36A2, ZNF688, SCLY, RP11-484L7.1, SNAPC3, IL5RA, TTLL5, PITX1, TCEANC2, IL1RAPL1, VDAC1P8, RP5-928E24.4, FANCD2, ASGR1, PDZD7, CICP27, HSP90AB7P, PLEKHA3, RP3-455H14.1
